# NF-kB Signaling Pathway

Organism: Homo sapiens
Source: PathWhiz, Enrichment Map gene sets

Genes (26):
MAP3K7, IL1A, TNFRSF1A, MAP3K14, TRAF6, NFKB1, IKBKG, MYD88, UBC, IL1R1, MAP3K1, FADD, CAMKK2, IRAK1, NCOA3, TNF, CAMKK1, IKBKB, RIPK1, CHUK, TAB1, NFKBIA, TRADD, TNFRSF1B, TLR4,
RELA

Identifier: PW064818
